negative regulation of metallopeptidase activity (GO:1905049)
Mus musculus, miEAA, GO Annotations mature

microRNAs (2):
- mmu-let-7e-5p
- mmu-miR-29b-3p
